Organism: Danio rerio
Source: ZFIN single-gene phenotypes, by affected structure or process
Aspect: biological process

Genes whose perturbation gives this phenotype (1):
- dnaaf11 (dynein axonemal assembly factor 11): (disrupted) dnaaf11<tg238a/tg238a> ZDB-PUB-090429-9; (disrupted) dnaaf11<fa20r/fa20r> ZDB-PUB-090429-9

Further genes annotated to more specific terms (3):
dnaaf6, mettl3, pih1d1

Phenotype: cilium movement involved in cell motility
Movement of cilia mediated by motor proteins that contributes to the movement of a cell.
Identifier: GO:0060294
Parent terms: is a cilium movement; part of cilium-dependent cell motility
Child terms with annotated genes: flagellated sperm motility (3)
